Organism: Homo sapiens
Source: Enrichr library Rummagene signatures
Set type: gene sets mined from supplementary tables of open-access papers
Resource: https://rummagene.com/

Labelled down (252):
ABAT, ABCA1, ABCA5, ABHD2, ABLIM3, ACACB, ADGRA3, ADGRG6, ADK, ADRA1A, AGL, AKAP9, ALB, ALDH6A1, ALPL, AMIGO3, ANPEP, APOF, AQP3, AR, ARMCX3, ASB13, ASGR1, ATF5, ATG2B,
ATP2A2, BCR, BLNK, BLTP2, BMAL1, C1RL, C6, C9, CCDC69, CD209, CPEB3, CPN1, CRELD2, CRP, CTBS, CXCL1, CXCL2, CXCL3, CYP2C18, CYP2C19, CYP2C9, DENND4A, DESI1, DHODH, DHRS2,
DICER1, DNAJB9, DNAJC12, DNAJC3, DPAGT1, DTX4, EDEM1, EFHD1, EIF2AK3, ELOVL6, ENPP1, ETNK1, EXPH5, FCN1, FCN2, FICD, FNDC4, FZD5, GALNT2, GAREM1, GCH1, GCHFR, GFPT1, GNE, GOLIM4,
GPR88, GREM2, GSPT2, H6PD, HAMP, HAO2, HPGD, HPS5, HSP90B1, HSP90B2P, HSPA13, HYOU1, IDH2, IFNAR1, IGF1, IGFLR1, IL1RAP, IL1RN, IL6ST, IMPA2, INHBE, INTS5, INTS6, ITGA1, ITIH4,
KCNB1, KCND3, KCNN2, KDM4B, KLHDC10, KLHL2, KRAS, KRT10, LACTB2, LBP, LDLR, LIPG, LRIF1, MAGT1, MAN1A2, MANEA, MANF, MAOA, MAP2K1, MASP2, MBNL3, MCFD2, MCL1, METAP2, MFAP3L,
MLEC, MMACHC, MME, MOCOS, MT1X, MT2A, MTRR, MYRIP, NACC2, NADK, NAMPT, NANS, NAT1, NAT2, NCOR1, NDUFC2, NDUFC2-KCTD14, NECTIN3, NFIL3, NMT2, NPAS2, NPC1L1, NRBF2, NRTN, NUCB1,
NUCB2, PAIP2B, PAPSS2, PC, PDIA3, PDIA4, PEG3, PGM3, PID1, PLAAT3, PPP1R1A, PPP1R3C, PRG4, PRKAA1, PROX1, PRPS1, PRRG4, PTP4A2, PTPN3, PTPRF, PZP, RAB14, RAB27A, RAB29, RAB33B,
RABAC1, RFC5, RPL38, RSL1D1, RWDD2B, S100A8, SAA1, SAA2, SAA4, SALL1, SCLY, SDF2L1, SDF4, SDHAF3, SEC16A, SEC23B, SEC24D, SEC61A1, SEL1L, SEL1L2, SERP1, SERPINA10, SERPINF2, SHMT2, SLC11A2,
SLC16A7, SLC17A2, SLC1A1, SLC1A4, SLC22A3, SLC25A16, SLC2A10, SLC33A1, SLC39A14, SLC43A3, SLC44A1, SLC5A6, SLC67A2, SLCO1B1, SLCO1B3, SLCO1B7, SLCO4C1, SLITRK3, SMPD1, SORBS1, SPEN, SPINK1, SREBF1, SRPRB, SRSF11,
ST3GAL6, STARD5, STAT3, STEAP1, STEAP1B, STEAP3, SYNE2, TBC1D8B, TBL1X, TBL1Y, THADA, TJP2, TMEM97, TPST1, TRAM2, TRIB3, TSPAN13, TTPAL, UFL1, UTP25, WASL, WWC2, XPOT, YARS1, ZCCHC14,
ZCCHC24, ZNF652

Gene set: PMC9579367-Table 1.xlsx-GSE14323 DOWN-Gene Symbol
Study: PMC9579367, GSE14323
